Organism: Homo sapiens
Source: Rat Genome Database disease ontology annotations
Evidence codes: IAGP association of genotype and phenotype; ISS sequence or structural similarity

Genes annotated directly (2):
- PTHLH (parathyroid hormone like hormone): ISS from MouseDO
- GNAS (GNAS complex locus): IAGP from ClinVar; IAGP from OMIM; IAGP from ClinVar PMID:10980525; 8 more

Disease: pseudohypoparathyroidism type 1A
A pseudohypoparathyroidism that characterized by shortening and widening of long bones located in the hand or located in the foot along with short stature, obesity, rounded face, and lack of responsiveness to parathyroid hormone that has material basis in a mutation resulting in loss of function of the Gs-alpha isoform of the GNAS gene on the maternal allele. This results in expression of the Gs-alpha protein only from the paternal allele.
Identifier: DOID:0080053
Synonyms: Albright's hereditary osteodystrophy; Albright hereditary osteodystrophy; Albright hereditary osteodystrophy with multiple hormone resistance; PHP1A; PHP IA; pseudohypoparathyroidism 1A
Parent terms: is a pseudohypoparathyroidism
